# ARNT2 (aryl hydrocarbon receptor nuclear translocator 2)

Organism: Homo sapiens
Source: TransmiR v3, ChIP-seq

Level 1: binding at a predicted promoter (9):
hsa-mir-10396b, hsa-mir-10401, hsa-mir-12136, hsa-mir-3648-1, hsa-mir-6724-1, hsa-mir-6724-2, hsa-mir-6724-3, hsa-mir-6724-4, hsa-mir-9901

Level 2: binding at a promoter supported by high-throughput data (1):
- hsa-mir-4485
